Organism: Mus musculus
Source: Alliance of Genome Resources curated wild-type expression
Aspect: anatomical structure

Genes expressed here (3):
- Phox2b (paired-like homeobox 2b): (TS17, immunohistochemistry) PMID:9374403
- Phox2a (paired-like homeobox 2a): (TS17, immunohistochemistry) PMID:9374403
- Hoxb1 (homeobox B1): (TS18, knock-in reporter) PMID:11076756

Structure: rhombomere 4 mantle layer
Identifier: EMAPA:16942
Parent terms: is a rhombomere mantle layer; part of rhombomere 4 lateral wall
